Organism: Mus musculus (genes given as human orthologs)
Source: Harmonizome dataset WikiPathways Pathways
Set type: pathway

Genes (7):
CYP1A2, ADH4, ALDH1A1, ALDH2, CYP1A1, ADH7, CYP2E1

Set: Fatty Acid Omega Oxidation(Mus musculus)
Link: http://www.wikipathways.org/instance/WP33_r71721
